Set: hsa-miR-432
Species: Homo sapiens
Database: Harmonizome dataset TargetScan Predicted Conserved microRNA Targets
Description: microRNA 432. microRNAs (miRNAs) are short (20-24 nt) non-coding RNAs that are involved in post-transcriptional regulation of gene expression in multicellular organisms by affecting both the stability and translation of mRNAs. miRNAs are transcribed by RNA polymerase II as part of capped and polyadenylated primary transcripts (pri-miRNAs) that can be either protein-coding or non-coding. The primary transcript is cleaved by the Drosha ribonuclease III enzyme to produce an approximately 70-nt stem-loop precursor miRNA (pre-miRNA), which is further cleaved by the cytoplasmic Dicer ribonuclease to generate the mature miRNA and antisense miRNA star (miRNA*) products. The mature miRNA is incorporated into a RNA-induced silencing complex (RISC), which recognizes target mRNAs through imperfect base pairing with the miRNA and most commonly results in translational inhibition or destabilization of the target mRNA. The RefSeq represents the predicted microRNA stem-loop. [provided by RefSeq, Sep 2009] (NCBI Entrez Gene Database, 574451)
Link: http://www.targetscan.org/cgi-bin/targetscan/vert_70/targetscan.cgi?mirg=hsa-miR-432
Set type: microRNA
Association: target gene-microRNA associations predicted using conserved miRNA seed sequences
Measurement: association by computational motif search

Genes (210):
GRAMD2A, SIRAL1, HMG20A, C1orf174, RASGRF1, OPTN, SPTY2D1, CAVIN2, PRPH2, ABHD6, SOCS5, PIGS, DLD, IL7, ARL5B, CCDC88A, CELSR2, EIF4G3, MNT, DEFB110, E2F3, ATOH8, EPS8L3, ADAR, BCL11A,
CPEB2, FBXW7, RGS7BP, TLN1, DDX41, PAX8, CSNK1D, AGO1, DAB2IP, TBC1D22B, ZZEF1, BACE1, SPTBN1, STRN3, TRPC3, MTMR12, STAT2, SORT1, AP2B1, NR5A2, CA7, NSD2, RNF141, LRRC15, KCNAB2,
PPP1R3G, FGF12, FNTB, ARHGEF4, GK, CHURC1-FNTB, CHAC1, NFAT5, SRSF1, SLC8A1, DIXDC1, SHE, PITPNC1, LINC02915, NRXN3, KIAA1210, INO80C, ASH1L, ATP6V1C2, CDK6, USP2, TGFBR2, IKZF2, ERP27, CNGB3,
RGMA, FN1, C12orf43, CLHC1, HOXA5, CCSER1, SIN3A, ZBTB3, TRIM9, CTSC, ESRRA, HIF1AN, EMX2, IRF2BP2, TMCC1, NOL4L, PTPRT, CALCR, NEDD4L, AAR2, PHOX2B, TMUB2, PRRT4, FBXO45, FAM171A1,
EHD3, MFHAS1, POLE3, FAM222A, TMEM245, RPAP2, ATG12, STRADA, FUBP3, AGPS, PDE1B, PLEKHG4, UBP1, ASB11, YTHDC1, ZNF503, UNC80, TMX3, GIGYF2, TSPAN3, SLC30A4, LIN7C, NHSL3, LRSAM1, LDB3,
MSR1, TMEM154, HYCC2, BCL7A, ABRAXAS2, CBL, TMEM121B, GJC1, HHAT, CAMK2B, GMNC, MTCL3, FOXI1, RAB2A, PDE4A, RERE, HIPK2, GNL3L, POLDIP2, TANC2, FBXL7, SP1, SYNRG, ANKRD45, MLLT6,
EPB41L1, AXIN2, KCNN3, FLG2, STRN4, KLF13, FURIN, CDKN2B, CLIP3, DGKG, GGA2, MTREX, MMP24, S1PR3, ONECUT2, CLMN, IGF1R, HCN4, KDM7A, PEG10, SHISA9, KMT2D, RTF1, ALPK3, PARVA,
SPARC, WDFY3, HMGCLL1, MARK2, TUB, MYCL, COL5A2, SOCS7, ERBB4, LPP, ANTXR2, VPS53, NMT1, DELE1, CACNA1C, STK35, ENAH, OPCML, FRMD4A, ZNHIT6, SOX13, MAP3K13, PTAR1, RORA, SLF2,
VPS13D, KCMF1, LUZP1, BCL2, GFRA1, MACC1, KSR2, SNX27, FOXN3, ZDHHC9
